# MTERF4 (mitochondrial transcription termination factor 4)

Organism: Homo sapiens
Source: ChEA3 tissue library, other lower GI
Content: genes co-expressed with the factor in samples of this tissue

Co-expressed genes (300):
GSTM2, MRFAP1L1, TMEM230, STARD3NL, CLNS1A, DNAJC12, BLMH, EVC2, RP11-1021N1.1, WNT2, LDB2, ACSS3, CNBP, GARNL3, MTERF2, UQCC1, CCNB1IP1, HIKESHI, TMEM218, POLR3C, ALDH1A2, LMO4, LAMA2, ECM2, NOAZFP,
SNRNP40, ERCC3, OLFML1, HEMK2, ARHGAP10, COPS4, WDR27, GLRX3, PLPP1, PCDHB16, TSHZ3, UFSP2, GAL3ST4, AOPEP, CDO1, CTSC, HVCN1, HARS2, SOCS2, BBS7, TMEM126A, ORC5, AZIN2, GLT8D1, GDF7,
KHDC1, LDAH, HENMT1, SNCAIP, MOXD1, LETMD1, PLEKHH2, UTP14A, NUDT13, XAF1, FKBP7, GSTM5, PCDHB15, CNRIP1, SKP1, COPS3, TCEAL7, RBM14, HPSE2, ZFAND1, DLK2, ESD, TCF12, SIMC1, KIAA1210,
PCID2, IFT52, MTX2, BMAL1, STK3, ZNF514, CRMP1, FAM185A, METTL3, RAB28, SKIC8, NAALAD2, OSTC, CDADC1, ADGRD1, TPST1, ZSCAN21, TM2D3, ARMCX5, COMMD10, CPQ, RBM4, STRADA, APCDD1, ACAD8,
PHACTR3, RGS4, GTF2B, SEZ6L, CENPP, DAMA-236L13.20, CBX3P4, ADAMTS12, CDKN2C, C1orf54, INTS14, ADAMTS9, GSTA4, ZNF691, ZNF767P, GNL3, RNASEL, SNURF, RNF144A, MAGEH1, BYSL, STK36, TLE4, ZSCAN23, HMG20A,
SHISA6, NIPSNAP2, DPH5, C8orf89, FNTA, DPM1, TAF9, MRPS22, PAGE4, FAM162B, PIGF, RSAD1, IFT46, UBAP1L, ANXA9, PLA2G7, BCAS3, DUSP12, NGDN, TUB, MLH1, ANO4, UNC50, HOXA10, NLGN3,
TRIT1, VBP1, AC093838.4, CTTNBP2, PCMT1, NDUFB5, PPFIA2, ZDHHC15, PLEKHA5, RORB, TRMT61B, LDLRAD4, ISCA1, CACNA1G, RPS3A, COA1, PRSS30P, EBF1, WT1, MX2, FKBP3, RPL17P44, ZSCAN9, BBS1, HAAO,
RPL35A, KLHL22, PRCP, PIGC, TMEM196, IL15, COQ5, DDX39B, TMX2, PCDHB14, NUDT10, CEP95, FAM156A, HCG4P5, RPL7AP8, CTD-2027I19.2, CDC26, HOXA11, PARM1, ADPRM, HNRNPR, SLF2, EPDR1, ZC4H2, SRSF7,
CEP68, MYLIP, PTCH1, TRAM1L1, LMAN2L, NLGN4X, ZNF84, ALDH7A1, ARL10, TP53RK, ATXN10, ATP8A2, NDUFAF5, FAM151B, TMEM198B, ITGB1BP1, IP6K2, ZNF334, TNPO1P1, METAP1D, C11orf58, ADAMTS19, LRFN5, PKD1L2, PPHLN1,
PMS2P3, CASP9, ZNF532, RIC8B, LINC02898, VDAC3, ELP4, LUC7L2, PARP2, MRPL45, TCEAL5, PHLDB1, RPS27, PSMD10, OLFML3, CBX5P1, TRA2B, THAP12P9, ME3, ZDHHC22, ANAPC10, PSMD6, ZBTB20, ABITRAM, POLR1E,
RPL7, AC140076.1, LAMC3, PLPP3, ZNF248, RAB11FIP1P1, HSPA8P4, PSMC2, ARMCX2, PTH1R, AC024560.3, SERPINF1, NOL11, KRT17P2, ANKRD29, PRDM6, QPCT, EXOSC3, GSDME, GRIK1, FGF10, NKAIN4, BCAN, AC008810.1, AL135745.1,
TRAPPC3L, KIAA0753, ATXN1, MRPL50, DNAJA2, NNAT, WDR48, RPLP1, SDK1, DCP1B, DDX5, RP11-79P5.10, SLC24A3, TAF7L, RUNX1T1, TMEM132C, CTD-2550O8.7, GOPC, RP11-22B10.3, SULF2, TPRXL, RSL24D1, NDUFAF4, DMTF1, SLFN11
